LIMK1 (LIM domain kinase 1)
Homo sapiens, KEA3, PIPs library

Content: binding partners predicted by PIPs

Interacting proteins (21):
ACTB ACTG1 ARHGEF6 CDC23 CFL2 DSTN EEF1A1 HIPK2 MAPK1 MAPK15 MAPK3 MGMT NAT1 NHERF2 PLCB1 RAD23B SIK2 SNX17 SSH1 STK4 WRNIP1
